Organism: Mus musculus
Source: CellMarker 2.0
Tissue: Mammary gland
Condition: normal

Marker genes (1):
- S100a8 (S100 calcium binding protein A8 (calgranulin A)): experiment (PMID 34745127)

Cell type: Neutrophil, Mammary gland
Cell Ontology: CL:0000775
Papers: Ductal Macrophages Predominate in the Immune Landscape of the Lactating Mammary Gland. Frontiers in immunology 2021 (PMID 34745127)
